chromsome breakage
Homo sapiens, Harmonizome dataset HPO Gene-Disease Associations

Link: http://compbio.charite.de/hpoweb/showterm?id=HP:0040012
Set type: phenotype
Association: gene-phenotype associations by mapping disease genes to disease phenotypes
Measurement: association by data aggregation

Genes (9):
FANCE FANCI FANCD2 BRCA2 FANCA BRIP1 RAD50 FANCC PALB2
